Organism: Mus musculus
Source: Gene Ontology annotations
Aspect: biological process
Evidence codes: IDA direct assay; IEA electronic annotation; IMP mutant phenotype; ISO sequence orthology

Genes annotated directly (8):
- Blvra (biliverdin reductase A): acts upstream of or within, IMP PMID:30657454
- Ctss (cathepsin S): involved in, IDA PMID:26216096
- Mrgpra1 (MAS-related GPR, member A1): acts upstream of or within, IMP PMID:30657454 | involved in, IDA PMID:28219706
- Mrgprd (MAS-related GPR, member D): involved in, IDA PMID:36879552
- Mrgprx1 (MAS-related GPR, member X1): involved in, IDA PMID:31350433; IDA PMID:33358893; IDA PMID:33876765
- Nmb (neuromedin B): involved in, IDA PMID:30734045
- Penk (preproenkephalin): involved in, IEA; ISO
- Scn11a (sodium channel, voltage-gated, type XI, alpha): involved in, IMP PMID:30395542; IMP PMID:32817686

Genes annotated directly: involved in, ISO (9):
Gnaq, Sult2a1, Sult2a2, Sult2a3, Sult2a4, Sult2a5, Sult2a6, Sult2a7, Sult2a8

GO term: sensory perception of itch
A sensory perception which causes the desire or reflex to scratch.
Identifier: GO:0160025
Synonyms: pruritus
Parent terms: is a sensory perception
